Organism: Mus musculus
Source: UniBind robust binding sites (part 1 of 6)
Method: ChIP-seq peaks with a well-placed motif match, within 1000 bases of a transcription start site; from most of the collection's experiments

Genes with a site, most supported first (15710):
Mir5126, Mir6347, Ado, Gm48427, Gm33782, Tph2, C030013C21Rik, Btbd17, Zmym2, Alg3, Eef1akmt4, Eef1ece2, Prkn, ENSMUSG00000106269, Gm15873, Dact3, 9330104G04Rik, Stk33, 1700095J03Rik, Gm38414, Gm45823, ENSMUSG00000110498, Neil1, Hes6, Optc,
4930503O07Rik, Gm47473, Krtap10-33, Gm34921, Gm29585, Tcn2, Nsg2, Myo18a, Pgs1, ENSMUSG00000097627, Rsad2, Cdk20, ENSMUSG00000113696, Mfng, Cbx5, Gm49595, Mir6540, 6530411M01Rik, ENSMUSG00000013562, Ypel5, Dpp3, Syvn1, Poll, Dpcd, Dclre1c,
Med27, Miga2, Mir1953, Fam110a, Trim2, Gm12524, Rgs3, Osbpl9, ENSMUSG00000077323, Gm28872, Arhgap24, Zfp605, Cdk2ap1, ENSMUSG00000097559, Tacr1, Tspan11, Pnma8b, Dll3, ENSMUSG00000109329, Scgb1c1, C330022C24Rik, Gm15507, Slc9a9, Mir206, Lincmd1,
Tbc1d8, ENSMUSG00000103106, Mrps9, Gm973, Obsl1, Inha, Gm26642, Rgs8, Sec16b, Zbtb18, ENSMUSG00000102234, ENSMUSG00000111950, Tspyl4, Krtap10-25, Krtap10-34, Krtap10-31, ENSMUSG00000112110, Mir7688, 2310039L15Rik, Esyt1, Gm11978, Nme1, Nme1-nme2, Cwc25, Krtap9-5,
Dusp3, Cfap97d1, Gm31333, Gm48890, Gm47157, Smim13, Gm47523, Gm49124, Zfhx2, Sack1h, Commd5, Tef, Gm17597, Smim45, AU021063, Ntan1, ENSMUSG00000099314, Rimbp3, Tmem191, A930003A15Rik, ENSMUSG00000099233, Gm49598, Gm46560, Pigz, Gm49731,
4932412D23Rik, Jam2, Tiam1, Pacrg, Zfp945, Fam98a, Gm29992, Gm50097, Nol4, Jakmip2, Gm24514, Camk2a, Mus81, ENSMUSG00000117966, Slf2, Gm50339, Trub1, Celf2, Dnajc1, Paxx, Adamtsl2, ENSMUSG00000090157, Plpp7, Scai, 4631405J19Rik,
Ccdc9b, Zfp106, Id1, E2f1, Slc2a10, Gm30074, Bche, Ank2, Bmpr1b, Chd7, ENSMUSG00000085876, Slc31a2, Elavl2, Caap1, Zmym4, Insig1, Gm26608, Gm43020, Btbd8, Tmem119, Wdr95, Hsph1, Exoc4, Akr1b1, Zfp862-ps,
Fam13a, Rtkn, Lmcd1, ENSMUSG00000030337, Zfp667, ENSMUSG00000084974, Akap13, ENSMUSG00000108861, Chrdl2, Tmem80, Deaf1, Mrgpre, Sorbs2, Gm45640, Got2, ENSMUSG00000111726, Mpzl3, Gm48840, ENSMUSG00000110864, Gm29208, Ndufaf3, ENSMUSG00000103103, Zbtb47, ENSMUSG00000097820, F8,
Fundc2, Xkr4, Efhc1, Gm38049, Uggt1, Tgfbrap1, AI597479, Mob4, Gm29358, Gm28294, Gm28199, Mterf4, Gm28535, ENSMUSG00000101224, Plekha6, Gm7626, Gm37542, Gm28172, G0s2, ENSMUSG00000112803, ENSMUSG00000090708, Gm47392, ENSMUSG00000112864, Krtap10-21, Krtap10-20,
Gm16271, Cradd, Eml6, Rnf187, Pipox, Gm11537, Krtap4-26, ENSMUSG00000086283, Smim5, Gm31938, Cmpk2, Vcpkmt, Rhoj, Gm47748, ENSMUSG00000100022, Gas1, Zfp457, ENSMUSG00000114846, Hmbox1, Ints9, ENSMUSG00000097452, Gm15941, Dnaaf11, Arhgap39, Gm49540,
Pvalb, 5031439G07Rik, Chkb, ENSMUSG00000079242, Gm44502, Copz1, Gm49482, Fgd4, A230028O05Rik, Cfap44, Mir99ahg, Smim11, Gm5091, Zfp51, Gm49691, Ccnd3, ENSMUSG00000097282, Rmc1, Epb41l4a, Apc, Pcyox1l, Tcf4, A330094K24Rik, Ppp1r14b, ENSMUSG00000064032,
Ankrd2, F730016J06Rik, Angptl2, Pkp4, Pde1a, Lrrc4c, Fmn1, Disp2, Fahd2a, ENSMUSG00000085709, Bpifa3, Gm37421, Nceh1, Elf2, Schip1, Golph3l, Gm42671, Ndst4, Ttll7, Ubap2, Dnajb5, Gpx7, 1700021N21Rik, Pnrc2, Rap1gap,
Nol9, Tas1r1, Dpp6, H2af-ps1, Gm43594, Rufy3, ENSMUSG00000088949, ENSMUSG00000081282, Gm38102, Ift22, C130050O18Rik, Stard13, Foxp2, Ptn, Repin1, Gm44965, Ccdc126, Hdac11, Tmcc1, ENSMUSG00000092625, Kdm5a, Dmpk, Numbl, Map3k10, Nphs1,
Kirrel2, 1810008I18Rik, Pgpep1l, Homer2, Atg16l2, Slc5a11, Tmem219, Gm39090, Prss36, Glrx3, Cracr2b, ENSMUSG00000110351, ENSMUSG00000109603, ENSMUSG00000079033, ENSMUSG00000080058, Gm45778, Gm26971, Cbfa2t3, Gm45746, Csk, Gm47350, Ttk, Nap1l2, Tmeff2, Abcb6,
Sgpp2, Zranb3, R3hdm1, Gpr37l1, Rnasel, C230024C17Rik, Ccdc181, Disp1, Gm37178, Gm10516, Gm37055, Txlnb, Gm20655, Enpp3, Pkib, Ddit4, Rtkn2, Krtap10-30, Krtap10-24, Mbd3, Csnk1g2, Mybpc1, Nav3, Gm35696, Ppm1h,
Mir8104, Gck, Ahsa2, 1700030C12Rik, Gm47279, Zfp354b, Xtbd1, ENSMUSG00000085762, Trim16, Gm12305, Rad51d, Spag9, Nfe2l1, Gm11532, Psmd3, ENSMUSG00000085955, Krtap1-4, Krtap9-3, Krtap4-25, Krtap4-22, Gm11566, Krtap16-1, Dnajc7, Nkiras2, Tubg2,
Ubtf, Hexim1, Kansl1, 1700092K14Rik, Hid1, Wbp2, Zacn-ps, Mfsd11, Srsf2, Cyth1, Myadml2, Myadml2os, ENSMUSG00000103287, Gm48558, Gm47733, Hdac9, ENSMUSG00000114166, Egln3, Gm48653, AI463170, Tmem229b, Gm19605, Klc1, Itgb8, Gm48356,
Wrnip1, Tubb2b, Isca1, ENSMUSG00000089875, Zfp759, Adamts16, ENSMUSG00000114639, Pde8b, 5330416C01Rik, Map1b, Gm41043, Mast4, Ccno, Ap3m1, Adk, Sema3g, Ebf2, Itgbl1, Ghr, Zfp622, Tnfrsf11b, ENSMUSG00000116498, Mafa, Plec, Cenpm,
Smdt1, Zbed4, Rapgef3, 1110013H19Rik, Tfap4, Coro7, Snai2, Tnk2, Tagln3, Vgll3, ENSMUSG00000102344, Bicdl2, Grep1, Prss33, Pkd1, Itpr3os, Slc29a1, Ptk7, Svil, Rab18, Galnt1, Marchf3, Poli, ENSMUSG00000117984, Hsbp1l1,
Socs6, Psat1, Plpp6, Spata6l, Atad1, Entpd1, Gm23113, Prdx3, Gm37975, Yme1l1, Mastl, Tubb4b, Gm25541, Gm13421, Usp20, Tor2a, ENSMUSG00000085201, Orc4, Mbd5, Lypd6, Pla2r1, Mapk8ip1, Gm13889, Slc12a6, ENSMUSG00000096764,
Ryr3, Bmf, Gm14978, Spg11, ENSMUSG00000001768, Gzf1, Apmap, Acss1, E130215H24Rik, Zmynd8, Fndc11, Tpd52l2, Pde7a, Actrt3, Wwtr1, Trim46, Krtcap2, Hmgcs2, Gar1, Ube2d3, 4930539J05Rik, Gm43723, Gm11803, C9orf72, ENSMUSG00000084828,
Atosb, Unc13b, Nr4a3, ENSMUSG00000087077, 0610025J13Rik, Gm12899, Urod, Hectd3, Man1c1, Klhdc7a, Mir2139, Smim1, Lrrc17, Asb10, Ost4, Tnip2, Mir7689, Mrfap1, Ccdc149, Ccng2, Gm43094, Gm42797, Cabp1, Limk1, Mlxipl,
Pcolce, Cops6, ENSMUSG00000106127, Gpr146, Lfng, Gm43703, Gm15997, Bet1, Umad1, Samtor, Tspan12, Gm30270, ENSMUSG00000060411, Chn2, Ppp1r17, Pde1c, E230016M11Rik, Gadd45a, Sec61a1, Gm44430, Mcm2, Gm44207, Iqsec1, ENSMUSG00000045095, ENSMUSG00000088699,
Gm44169, Cntn6, Rasgef1a, Lockd, Tomm40, Gm16184, Zfp607b, Gm37452, ENSMUSG00000108322, Odad1, Klf13, Gm45213, Tmem126b, Aamdc, Dgat2, Rab6a, Mrpl48, Fbxl19, Gm21974, Vkorc1, ENSMUSG00000109598, Krtap5-1, Krtap5-4, Kcnq1, Dhcr7,
LTO1, Bc1, Mcf2l, ENSMUSG00000053979, Zfp869, Mrpl34, Gm15889, Cx3cl1, Thap11, Pla2g15, Nob1, Gm10612, Mir5618, ENSMUSG00000111570, Zc3h12c, Poglut3, Calml4, Ccpg1, Pierce2, Gnb5, ENSMUSG00000046995, Manf, ENSMUSG00000090207, Zmynd10, Oxsr1,
5830454E08Rik, Mospd1, Srpk3, Gpr165, 5330434G04Rik, ENSMUSG00000102207, Pak3, Gm15201, Gm17100, Sulf1, Gm38033, Gm28151, Akap19, Vwc2l, Igfbp2, Rnf25, Stk36, Mir6352, ENSMUSG00000087538, Gigyf2, Gm29538, Gm38277, Gm28382, Gm28536, Gm15699,
ENSMUSG00000101179, Nckap5, Ppfia4, Lmod1, Shisa4, Tnnt2, Gm37759, Crb1, ENSMUSG00000096851, Glul, Teddm2, Mir8114, Atp1b1, Pou2f1, Gm37982, Adamts4, Usf1, Ephx1, Wdr26, Gm9722, Pacc1, Plxna2, Ppp1r14c, Esr1, ENSMUSG00000089023,
Abracl, 9330159F19Rik, Ostm1, Fabp7, Chst3, Psap, Slc29a3, Bicc1, Ube2d1, Pcdh15, Ggt5, Krtap10-29, Krtap10-4, Agpat3, Cdc34, Gamt, 2310011J03Rik, Mterf2, 1700113H08Rik, Gm29684, Acss3, Gm30539, Naca, Coq10a, Gm26347,
Rab5b, Dnajc14, Gdf11, Limk2, Rnf185, 8430429K09Rik, Smtn, Rhbdd3, Tmed4, Upp1, Sparc, Med9, Med9os, Drg2, Rnf112, Ncor1, Dnah9, Gm12296, Myh10, Borcs6, ENSMUSG00000072809, Alox12b, 9230020A06Rik, Wscd1, Mir3971,
Tlcd1, Mir7653, Sp2, Krtap1-5, Krtap4-2, Krtap4-7, Krtap4-27, Krtap9-21, Krtap9-22, Gm11561, Stat3, Rundc1, Gm27029, Ptges3l, Mpp3, Tmem101, Slc25a39, Prr29, ENSMUSG00000084978, Prkar1a, Fam20a, Kcnj2, Sox9, Tmem94, Galk1,
Birc5, Kcnf1, ENSMUSG00000113669, Gm47713, Adi1, Eipr1, Gm34809, Lrrn3, Fkbp3, Gpr135, Lrrc9, Gm8075, Fntb, Churc1, Garin2, Erh, Slc39a9, Prox2, Zc3h14, Ppp2r5c, Wdr20, ENSMUSG00000113830, Gng4, ENSMUSG00000113313, D130043K22Rik,
Gm47065, Gm29458, Ninj1, Fgd3, Spin1, Gadd45g, Gm48623, Gm47585, Gm47602, Zfp367, Gm47513, Gm47902, Gm17750, Hapln1, ENSMUSG00000089940, Mccc2, Rnf180, Map3k1, Slc38a9, Cacna2d3, Ankrd28, Arhgap22, Wapl, ENSMUSG00000115007, Ddhd1,
Mir5131, Cgrrf1, ENSMUSG00000061510, Zfp219, Gm49086, Tox4, Rab2b, Cpap, Fdft1, Mir3078, Extl3, ENSMUSG00000093744, ENSMUSG00000102999, 4930432J09Rik, Dzip1, Tmtc4, Nalcn, Rimoc1, Gm2093, Slc25a32, Dcaf13, Myc, ENSMUSG00000091412, Gm19199, Gpr20,
Arc, Nrbp2, Gpaa1, Rbfox2, Lgals1, Mir1943, Nfam1, ENSMUSG00000116041, Gm49513, Trmu, Gm49548, Mir6958, Ano6, Gm25999, Gm49458, ENSMUSG00000090500, Krt80, Prkdc, Mcm4, P2rx6, Lrrc74b, Gm16618, Rtp4, Rubcn, Pdia5,
Cadm2, Robo2, Map3k7cl, Krtap15-1, Rcan1, Tulp4, T2, Pde10a, Gm34567, Zfp948, Zfp13, Kremen2, Tsc2, Nthl1, Tbl3, Ergic1, Gm50249, Mymx, Gtpbp2, Mir6976, Tbcc, Tgif1, Gm10556, ENSMUSG00000097440, Mir1901,
Trappc8, Sft2d3, Ecscr, BC037039, Ppp2r2b, Mcc, A930012L18Rik, Sema6a, Gm5095, Gm19500, ENSMUSG00000093026, Mir378a, Tubb6, Dcc, Mrpl21, Ighmbp2, Mrpl11, Snx32, ENSMUSG00000043488, Capn1, Tm7sf2, Vps51, Fkbp2, Gm54798, Gna14,
Cemip2, Vldlr, Kazald1, ENSMUSG00000100417, Cnnm2, Rbm20, Pdcd4, Gpam, Dclre1a, Nhlrc2, Ablim1, Gfra1, Ndor1, Tmem203, Ajm1, Surf6, Olfm1, Prrt1b, Ptpa, Cdk9, Mir2861, Mir3960, Mvb12b, Dab2ip, Morn5,
Ndufa8, Fign, Phospho2, Cfap210, Pdk1, Fam171b, ENSMUSG00000097187, Fnbp4, ENSMUSG00000086980, Iftap, Ldlrad3, Scg5, Trp53bp1, Mfap1b, Fbn1, Galk2, Mertk, Spef1, Cdc25b, 5330413P13Rik, Flrt3, Gm14092, Napb, Ggt7, Ctsa,
Neurl2, Pcif1, Slc35h1, Cebpb, Ppp1r3d, Fam217b, Nkain4, Gm14341, Lime1, Myt1, Ect2, 1700125G22Rik, Pld1, ENSMUSG00000078691, Entrep3, ENSMUSG00000086718, Ube2q1, 4632404H12Rik, Rorc, Gm15265, ENSMUSG00000085956, H4c14, Gm38227, Ankrd34a, Phgdh,
Csf1, Amigo1, Gpr88, Arsj, Ppp3ca, Eif4e, Mir1956, Lmo4, Gm43573, Adgrl2, Erich3, Fsbp, ENSMUSG00000086017, Zkscan16, Snx30, Akna, Slc24a2, Sgip1, Tesk2, Btbd19, ENSMUSG00000095676, Ndufs5, Pou3f1, ENSMUSG00000098760, Sf3a3,
Yrdc, 1110065P20Rik, Eva1b, AU040320, Ncdn, Zcchc17, Snrnp40, Fgr, Wasf2, Grhl3, Rap1gapos, Camk2n1, ENSMUSG00000028590, Vps13d, Tmem278, Gm16008, Akap9, Magi2, 4921504A21Rik, ENSMUSG00000088359, Gm43566, Kcnh2, ENSMUSG00000086729, Slc4a2, Tmub1,
ENSMUSG00000105858, Gm43141, Tmem214, Pisd, C130083M11Rik, Gabrg1, Dcun1d4, ENSMUSG00000072852, Antxr2, Gm42759, Gm43333, ENSMUSG00000107353, Hectd4, Pptc7, Orai1, ENSMUSG00000106555, Gm42838, Rimbp2, Gusb, Castor2, Gm15627, Wbscr25, Pop7, 9130604C24Rik, A430033K04Rik,
Mir339, Mafk, Snx8, Gm43150, Hepacam2, ENSMUSG00000106871, Lncpint, 2210408F21Rik, Gm14532, Slc35b4, Tmem178b, Herc6, Snca, Ctnna2, Dctn1, A430078I02Rik, Gnb3, Gapdh, Kcna5, Gpr19, Ssc5d, Pnma8a, Zfp108, Cic, Snrpa,
Actmap, Akt2, Supt5, Kmt2b, Mir3569, Gm30684, Klk11, Myh14, Irf3, Tead2, Mir344g, A330076H08Rik, Mkrn3, Asb7, Lins1, Ap3s2, ENSMUSG00000097699, Tmem135, Gm44995, Fzd4, Prss23, Rab30, ENSMUSG00000074024, Tsku, Gm15635,
P2ry2, Gm47324, Apbb1, Dnhd1, ENSMUSG00000109107, Eif4g2, Calca, Eef2k, Sbk1, Taok2, Srcap, Bet1l, Ric8a, Gm45785, Ano9, Mir210, Eps8l2, Taldo1, Gm47762, Krtap5-20, ENSMUSG00000089731, Gm28821, Upf3a, Slc25a15, 1810012K16Rik,
Mtus1, Fat1, ENSMUSG00000110409, Mtnr1a, Pdlim3, 1700125H03Rik, Lzts1, Pik3r2, ENSMUSG00000100691, Arrdc2, Abhd8, Large1, Gm45288, Otud4, Elmod2, Gpt2, Mt3, Mt2, Gm45774, Adgrg1, Mmp15, Tppp3, Nutf2, ENSMUSG00000110586, Nrn1l,
Gm15655, Cibar2, Mir7687, Sprtn, Exoc8, Disc1, Med17, Smco4, Qtrt1, Gm16853, Epor, Chek1, Slc37a2, Gm48081, Gramd1b, Hspa8, Hyou1, ENSMUSG00000111088, ENSMUSG00000074373, Idh3a, Man2c1, Man2c1os, Coro2b, Cln6, M5C1000I18Rik,
4930509E16Rik, Tmod3, Tmod2, Gm47430, Adamts7, ENSMUSG00000056418, Gm29600, ENSMUSG00000086296, Shisa5, Glb1, Tmppe, Trak1, Wdr13, Arhgef9, Slc25a53, Acsl4, Vcpip1, Gm39590, Gm36947, Eya1, Jph1, Dst, Gm33533, Rnf149, ENSMUSG00000041878,
Gm28323, Nemp2, Coq10b, ENSMUSG00000103030, Cflar, Stradb, Trak2, Nbeal1, Ikzf2, ENSMUSG00000093843, Cdk5r2, Resp18, Nyap2, Dner, Trip12, Fbxo36, Htr2b, Chrng, Arl4c, Rab17, Lrrfip1, ENSMUSG00000101995, Dusp28, Kif1a, Pask,
Ppp1r7, Cdh20, Dbi, 3110009E18Rik, Lypd1, Slc45a3, Tmcc2, ENSMUSG00000101102, Ppp1r12b, Csrp1, Phlda3, Cacna1s, Kif21b, Gm15850, ENSMUSG00000097113, Gm9530, Soat1, Mpc2, Dcaf6, Rxrg, Ufc1, Dusp23, Fmn2, Cep170, Sdccag8,
Mixl1, Susd4, Prox1, Rps6kc1, Sertad4, Gm15867, A130010J15Rik, Cr1l, Zbtb2, Syne1, Ust, Adgb, Hivep2, Pde7b, Stx7, ENSMUSG00000089048, Arhgap18, Lama2, ENSMUSG00000110744, Nkain2, Amd1, Cd164, Cd24a, Gm36595, Hsf2,
4930467K11Rik, Gm23223, Gm17455, Egr2, Gm48021, Gm16220, Krtap10-28, Krtap10-22, Krtap10-26, Krtap10-10, Krtap10-35, Trappc10, Gm47992, ENSMUSG00000055704, Ptbp1, Sbno2, Midn, Cirbp, Klf16, Adat3, Scamp4, Zbtb7a, Mir1191b, Gm19989, Gm47591,
Cfap54, Tmcc3, Osbpl8, Dyrk2, Grip1, Llph, Lemd3, Slc16a7, Shmt2, Cd63, Rdh5, Patz1, Slc35e4, Sec14l2, Rnf215, Tbc1d10a, Ap1b1, Gm11963, Xbp1, Urgcp, Polm, Aebp1, Ogdh, Zmiz2, Actr2,
Slc1a4, Ccdc85a, Ppp4r3b, Sptbn1, Gm8098, Stc2, ENSMUSG00000073052, ENSMUSG00000083017, Mgat4b, Rufy1, Slc22a5, Gm2a, Or2t47, Zfp39, ENSMUSG00000086063, Trim17, H2ac25, H2bc26, ENSMUSG00000106175, Snap47, Jmjd4, Rai1, Llgl1, Specc1, Arhgap44,
Stx8, Cfap52, Rnf222, Mir22hg, Rph3al, Nxn, Dhrs13, Dhrs13os, Slc46a1, Lyrm9, Utp6, Rnf135, Med13, B230206L02Rik, Ankrd40, Rsad1, Ngfr, Zfp652, Zfp652os, Osbpl7, Gm11574, Kpnb1, Grb7, Ormdl3, Krt10,
Gm11940, Krtap1-3, Krtap4-1, Krtap4-6, Krtap4-8, Krtap4-9, Krtap4-16, Krtap9-1, Acly, Vps25, Rnd2, Nbr1, Limd2, Abca8b, Cpsf4l, Nherf1, Nat9, Slc38a12, Mif4gd, ENSMUSG00000086902, Syngr2, Gm20708, Tepsin, Ndufaf8, Gm11770,
Pycr1, Fn3k, Dnmt3aos, Rhob, Ttc32, Gm36495, Adam17, Gm49586, Nrcam, Nova1, Gm527, Gm47490, Hif1a, Rgs6, Acot2, Pnma1, ENSMUSG00000113776, Ptgr2, Irf2bpl, Gstz1, Pomt2, ENSMUSG00000086689, Ptpn21, Asb2, Aspg,
A730018C14Rik, Asb13, AW209491, ENSMUSG00000106595, Psmg4, Fam217a, Sirt5, Id4, A330033J07Rik, ENSMUSG00000097375, Gm37238, Bicd2, Shc3, 4833439L19Rik, Rnf44, Nsd1, Fam193b, ENSMUSG00000110477, Gm36529, Gpr150, Adgrv1, ENSMUSG00000114379, Ssbp2, Gm4814, Arsb,
Gm47210, Gm48730, Rps18-ps4, Arhgef28, Trappc13, Trim23, Shld3, AI197445, Gpbp1, ENSMUSG00000085204, Parp8, Fgf10, ENSMUSG00000086709, ENSMUSG00000114532, Atxn7, Synpo2l, Gm23502, ENSMUSG00000048628, ENSMUSG00000089887, Gm32224, Il17rd, Gm48005, Capn7, Sh3bp5, Galnt15,
Rgr, Cdhr1, ENSMUSG00000086124, Gm37257, Gm23596, Ipo4, Gm8971, Il17d, Lats2, Mtmr6, Sacs, Dleu2, Gm37820, Dleu7, Fbxo16, Bnip3l, Ppp3cc, Kbtbd6, Ednrb, Dock9, Plcxd3, ENSMUSG00000115261, Cpq, ENSMUSG00000115345, Gm34150,
Azin1, Gm49077, Zfpm2, Gm49452, Trhr, Eny2, Nudcd1, Utp23, Ntaq1, ENSMUSG00000098308, Ccn4, St3gal1, Gm49422, Peg13, Ptp4a3, Them6, Top1mt, Zc3h3, Tonsl, Mb, Foxred2, Pla2g6, Kdelr3, Dnal4, Syngr1,
Mief1, Atf4, Sgsm3, Ccdc134, Septin3, Gm29019, Pacsin2, Tspo, ENSMUSG00000116409, Cdpf1, Creld2, Alg12, 4833422M21Rik, Tmem106c, Dip2b, Gm49499, Mir1941, Zfp740, Map3k12, Adcy9, Mettl22, Snn, Bfar, Pphln1-ps1, Ppil2,
Sdf2l1, Slc7a4, Mir1224, Magef1, Map3k13, 1300002E11Rik, Cldn1, Gm26569, Dlg1, Ncbp2, Ncbp2as2, Tfrc, Gm36939, Naa50, Atp6v1a, Alcam, Col8a1, Chodl, Krtap13-24, Itsn1, ENSMUSG00000097139, Dop1b, 1600002D24Rik, Gm49907, Mx2,
Arid1b, Tmem181a, ENSMUSG00000023809, Agpat4, Wtap, Lnpep, Gm50433, ENSMUSG00000117488, Tbc1d24, Telo2, Cacna1h, ENSMUSG00000117741, ENSMUSG00000117007, Btbd9, Sik1, Cyp4f13, Zfp563, Zfp81, Cd2ap, Tnfrsf21, Cdc5l, B230354K17Rik, Slc35b2, Mrpl14, Tmem63b,
Lrrc73, Ttbk1, Tfeb, Foxp4, Plin3, Tubb4a, Gm4701, Gm36201, Myl12b, Lpin2, Alk, Rasgrp3, Gm37555, Gm49985, Rpl21-ps7, ENSMUSG00000117628, Calm2, ENSMUSG00000117414, Ppp1r21, Gm19145, Crem, Mapre2, ENSMUSG00000086287, Celf4, Ammecr1l,
Lrrtm2, Sil1, Gm50149, Spry4, ENSMUSG00000118257, ENSMUSG00000098284, Fem1c, Rps14, Arhgef37, ENSMUSG00000084642, Atp8b1, Oacyl, Sec11c, Impa2, Mapk4, Gm9925, Katnal2, Aldh3b1, Aldh3b3, Rbm14, Gm21992, Rin1, Cd248, Rnaseh2c, Znhit2,
Ehd1, Gm14963, Rtn3, Vwce, Patl1, Osbp, Prune2, Pip5k1bos, Zng1, Sgms1, Sgms1os1, Pten, Stambpl1, A830019P07Rik, Marchf5, Cpeb3, Exoc6, Myof, Slc35g1, Arhgap19, Hps1, Gm16244, Pkd2l1, Lzts2, Pdzd7,
Kcnip2, Pitx3, Neurl1a, ENSMUSG00000118099, Atrnl1, Dennd10, Frmd4a, Optn, Nudt5, Cdc123, Gm38386, Il15ra, Cacnb2, Carlr, 4921504E06Rik, Nxph2, Cacna1b, Arrdc1, Dph7, Grin1, Ptgds, Dnlz, ENSMUSG00000086779, Surf4, Stkld1,
Ttf1, Ntng2, 6530402F18Rik, Sptan1, Ier5l, Mir3089, Gpr107, D330023K18Rik, Ass1, Ralgps1, Gsn, Galnt5, Ccdc148, Nfe2l2, E030042O20Rik, Rbm45, Frzb, Serping1, Phf21a, Large2, Slc1a2, Ehf, Mpped2, Arhgap11a, Cdin1,
Gm13977, G630016G05Rik, ENSMUSG00000086328, Gm13986, Pak6, Rpusd2, Tyro3, Wdr76, Mfap1a, Frmd5, Gatm, ENSMUSG00000087056, Astl, Gm52974, Kcnip3, Bcl2l11, Tmem87b, Vps16, Pced1a, Chgb, Ism1, ENSMUSG00000085071, Macrod2, Kif16b, Kif16bos,
Pcsk2, Pcsk2os1, Cfap61, Cst3, Fkbp1a, ENSMUSG00000087433, Psmf1, H13, Foxs1, Dusp15, Zfp341, ENSMUSG00000097602, Gss, ENSMUSG00000085010, Edem2, Mafb, Gm14221, Gm11454, ENSMUSG00000053353, Fitm2, Rbpjl, Elmo2, Rnf114, Snai1, Pard6b,
Atp9a, Rbm38, Gm17180, Mir124a-3, ENSMUSG00000098051, Hey1, Mrps28, Pag1, Ca3, Mtfr1, Zmat3, Sox2, Anxa5, 1810062G17Rik, Mir7009, Setd7, Gm25132, Pfn2, Erich6, Slc33a1, Gm26850, Mir8120, Shox2, Ppm1l, Etfdh,
4930579G24Rik, Tmem131l, Tmem154, Sh3d19, Dclk2, ENSMUSG00000096792, Ubqln4, Lamtor2, Efna1, Zbtb7b, Pbxip1, Ints3, S100a16, Psmd4, Vps45, Txnip, Rhoc, Mov10, Lrif1, Prmt6, Cnn3, Sec24d, Gm42872, Slc39a8, Dnajb14,
Mttp, Sh3glb1, Znhit6, Ddah1, Plekhf2, ENSMUSG00000085027, Ankrd6, Aco1, Vcp, Rusc2, Glipr2, Frmpd1, ENSMUSG00000085654, Tnc, Kdm4c, ENSMUSG00000085482, Ptprd, Lurap1l, Gm11266, Ttc39b, Hook1, 9530080O11Rik, BB031773, Acot11, Cdcp2,
Gm12802, Lrp8, Lrp8os3, Rnf11, Cmpk1, Gm24045, Nsun4, Rad54l, Hpdl, Ctps1, Cap1, Bmp8a, ENSMUSG00000084757, Fhl3, Mtf1, Tent5b, Gm29942, Hmgn2, Clic4, Ephb2, Capzb, Aldh4a1, Dnajc16, Fhad1, Agtrap,
Plekhg5, ENSMUSG00000097871, Prkcz, Gm23993, Abcb4, Agap3, Prkag2os2, Paxip1, Gm43808, Agbl5, Emilin1, Zfp513, Gm10463, Gm42851, Zfyve28, Cfap99, Nop14, Grk4, Ablim2, Afap1, Tada2b, Cfap184, Crmp1, Zbtb49, Lyar,
8030423F21Rik, Pgm2, Tbc1d1, Atp8a1, Gm5108, Ppat, Paics, ENSMUSG00000085858, Cdkl2, Scarb2, Shroom3, Gm2861, Hnrnpdl, Sec31a, Coq2, Lrrc8b, Lrrc8d, Cdc7, Gm26692, ENSMUSG00000105421, Tmem175, Gak, Fbrsl1, Gm42596, Mir7026,
Crybb1, 2900026A02Rik, Gm43353, Mir7229, 1700069L16Rik, Sart3, Iscu, Acacb, Myo1h, Gltp, Triap1, Gatc, Bicdl1, Wsb2, Ksr2, Gm10390, Drc10, Tpcn1, Rasal1, Gm15749, Gm42930, Cux2, Gm15846, Tmem120b, Clip1,
Gm43797, ENSMUSG00000072573, Tmem270, Hip1, Mospd3, ENSMUSG00000105408, Lrch4, Get4, Tmem184a, Mrm2, Nudt1, Slc29a4, Tecpr1, Gm43267, Smurf1, Zfp655, Ubl3, 2210417A02Rik, Hmgb1, Fry, C1galt1, St7, Gm42852, Zfp800, Arf5,
Tspan33, Cep41, Akr1b8, Agbl3, Cyren, Zyx, Gm44284, Tcaf1, Zfp777, ENSMUSG00000092928, Atp6v0e2, 1700026J14Rik, Tmem176a, Tmem176b, Fam221a, Gm4872, Scrn1, Mindy4, Atoh8, Gm43890, Tet3, B230319C09Rik, Cyp26b1, ENSMUSG00000101655, 1600020E01Rik,
Anxa4, Gm44418, ENSMUSG00000108227, Nup210, Prickle2, Slc25a26, Arl6ip5, Mitf, Gm20696, Eif4e3, ENSMUSG00000107558, Brpf1, Gm43935, Zfand4, Cacna1c, Lrtm2, Adipor2, Gm44124, Phc1, Rimklb, Tpi1, Rad51ap1, Ferry3, Parp11, Cracr2a,
Atf7ip, Gm44140, Gm44069, Tmtc1, Ndufa3, Leng9, Tnnt1, Cox6b2, Zfp329, Trim28, Napa, Zc3h4, Slc1a5, Mypop, Irf2bp1, Eml2, Smg9, Pinlyp, Xrcc1, Erf, Megf8, Ccdc97, Sertad3, 2310022A10Rik, Hnrnpl,
Gm12758, ENSMUSG00000086526, Gm44806, ENSMUSG00000087914, AW146154, Gm20449, Fut1, Tmem143, Syngr4, Mir344-2, Gm32061, Adamts17, ENSMUSG00000108778, Abhd2, ENSMUSG00000108387, Gm45169, Idh2, Sema4b, Iqgap1, Alg8, Emsy, Map6, Gm26705, Klhl35, Pgm2l1,
Gm34821, Fchsd2, ENSMUSG00000110195, Gm44773, ENSMUSG00000099803, Mical2, Btbd10, Syt17, B230311B06Rik, Gm45236, 1700025J12Rik, 4933432K03Rik, Prkcb, Il4ra, Xpo6, Tlcd3b, Aldoa, Zfp688, Kat8, Zfp941, Mob2, Krtap5-25, Krtap5-24, ENSMUSG00000090455, Tnnt3,
Tspan32os, Osbpl5, Fadd, Ing1, Mir9768, Ckap2, Golga7, Gm45412, Tacc1, Thap1, 2310008N11Rik, Nrg1, Gm45349, Gm16793, Dlc1, Vps37a, Cnot7, Ufsp2, Cfap96, Lrp2bp, Ankrd37, Acsl1, Tenm3, Klhl2, Jund,
Slc27a1, Pgls, Zfp961, Cib3, Gm11034, Tmem38a, Smim7, Hmox1, Lsm6, 1700011L22Rik, Inpp4b, Gm17072, Pkn1, Prkaca, Mri1, Nfix, Calr, ENSMUSG00000087685, Gcdh, ENSMUSG00000118643, Best2, Gm35850, Chd9, Bbs2, Kifc3,
Usb1, Zfp319, Phaf1, Pard6a, Acd, Zfhx3, Dhodh, Vac14, St3gal2, Bcar1, Mlycd, 6430548M08Rik, Gse1, 1700016A09Rik, ENSMUSG00000097812, Piezo1, Trappc2l, Galns, Egln1, Gucy1a2, Vstm5, Plppr2, Dcps, Rpusd4, Sir2l1,
Gm25630, ENSMUSG00000097205, Gm16096, Mir100hg, A030010E16Rik, Usp2, Slc37a4, Bcl9l, Tmem25, Gm48702, Mpzl2, ENSMUSG00000096202, Apoa5, ENSMUSG00000094893, Htr3a, Ttc12, Cryab, Hspb2, Layn, Npat, Atm, Rab39a, Rcn2, Pstpip1, Gm47175,
Islr, Cd276, ENSMUSG00000103486, Pkm, B930092H01Rik, Pias1, Map2k5, Gm48855, Parp16, Fbxl22, Tpm1, C2cd4b, Rora, Filip1, Ibtk, ENSMUSG00000103715, Ube3d, Tmed3, Dipk2a, Gm16262, Armc8, Ky, ENSMUSG00000099491, Abhd14b, Abhd14a,
Gpr62, Als2cl, Tmie, Gm47092, Klhl40, Gm47108, Ano10, Praf2, Slc35a2, Usp9x, Chst7, C1galt1c1, Prrg3, Prrg1, Gm53011, ENSMUSG00000083210, Pcdh11x, Armcx1, Gpr173, 3010001F23Rik, Klhl34, Gpm6b, Mid1, Gm16041, Pcmtd1,
ENSMUSG00000097797, Rrs1, Adhfe1, Cspp1, Tram1, Lactb2, Msc, ENSMUSG00000054493, 4930444P10Rik, Tmem70, Kcnq5, B3gat2, Fam135a, Gm37580, Gm9443, Adgrb3, Gm9884, Zfp451, Bend6, Imp4, Vma22, Gm28415, 1110002O04Rik, Arid5a, Cnnm3,
Sema4c, ENSMUSG00000087589, Unc50, Coa5, Mgat4a, ENSMUSG00000102650, ENSMUSG00000103531, Lonrf2, Fhl2, Gm18303, Slc39a10, Gm31812, Gls, Mfsd6, Hecw2, Boll, Plcl1, Cyp20a1, Abi2, Gm11587, Fzd5, Plekhm3, Idh1, Pth2r, Rpe,
ENSMUSG00000094655, Marchf4, Tns1, Rufy4, Pnkd, Prkag3, Des, Speg, Asic4, Serpine2, 2310015K22Rik, Dock10, Rhbdd1, Mir6353, Gm28884, Spata3, 2810459M11Rik, Ptma, Nppc, Ngef, Gm19582, Hjurp, Agap1, Gbx2, LOC102637806,
Drc11, 4930434B07Rik, Ilkap, Asb1, Hdac4, ENSMUSG00000100781, Rnpepl1, 5033417F24Rik, Ano7, Farp2, Thap4, St8sia4, Macir, Gm53038, Pam, ENSMUSG00000089206, Rnu4atac, ENSMUSG00000107722, Tfcp2l1, Ralb, Epb41l5, Insig2, Gm37174, ENSMUSG00000101015, Thsd7b,
Pfkfb2, Gm29427, Dyrk3, Gm37954, Lemd1, Dstyk, Gm15851, Klhl12, Gm37935, Arl8a, Rnpep, Ipo9, Nav1, Tmem9, Ascl5, Gpr25, Gm26781, Ddx59, 9230116N13Rik, Zfp281, Platr23, Nr5a2, Gm4258, Lhx9, Dennd1b,
Gm37045, B3galt2, Cdc73, Uchl5, Ro60, Gm29170, Rgs2, Swt1, Trmt1l, 2810414N06Rik, Edem3, 1700025G04Rik, Lamc1, A830008E24Rik, Xpr1, Tor1aip1, Tor1aip2, Abl2, Brinp2, Astn1, Cop1, Rc3h1, Pigc, Gm38304, Gm32391,
Sft2d2, Gm38210, Gm26665, Pogk, ENSMUSG00000102909, Uck2, Olfml2b, Usp21, Pfdn2, Nit1, Alyref2, ENSMUSG00000091993, ENSMUSG00000094668, Vangl2, Pigm, Spta1, Rgs7, Gm36992, Gm38104, Gm15423, Desi2, Hnrnpu, Drc8, Tfb2m, Cnst,
Sccpdh, Acbd3, Cnih4, Cnih3, Gm5533, Srp9, Fbxo28, Aida, Brox, Dusp10, 1700056E22Rik, Mtarc2, Rab3gap2, Kctd3, Ptpn14, Slc30a1, 1700034H15Rik, Rd3, ENSMUSG00000094131, A730013G03Rik, Syt14, A330023F24Rik, Gm16897, Mthfd1l, Cnksr3,
Pcmt1, Stxbp5, ENSMUSG00000112146, Shprh, Stx11, Phactr2, Cited2, Reps1, Nhsl1, Arfgef3, Gm32926, Tnfaip3, Map3k5, Ahi1, Myb, Gm33728, Sgk1, Eya4, Gm40614, Arg1, ENSMUSG00000112758, Ptprk, Hint3, Rwdd1, Gm48045,
Frk, Hs3st5, ENSMUSG00000046463, ENSMUSG00000111055, Fyn, Gm16364, Slc60a2a, Fig4, Ak9, Sesn1, Afg1l, Nr2e1, Sobp, 9030612E09Rik, Pdss2, Grik2, Vgll2, Slc35f1, Cep85l, Gm47641, Asf1a, Mcm9, Tbc1d32, Lrrc20, D830039M14Rik,
ENSMUSG00000112710, ENSMUSG00000112378, Dna2, Atoh7, Arid5b, Rhobtb1, A930033H14Rik, Ccdc6, Fam13c, Specc1l, Lrrc75b, Prmt2, Gm16240, Gm35721, C2cd4c, Palm, Wdr18, Atp5f1d, Gng7, Slc39a3, Tjp3, Fzr1, Tle5, Tle2, Gm15917,
AU041133, ENSMUSG00000112084, Igf1, Ano4, Gm31592, Cdk17, Nr2c1, Plxnc1, Socs2, Mrpl42, Gm47719, Gm47718, Eea1, Atp2b1, Dusp6, Kitl, ENSMUSG00000112737, Syt1, E2f7, Gm28592, Rab21, ENSMUSG00000112301, Ptprr, Cnot2, Cpm,
Rap1b, Gm37852, Tmbim4, Wif1, Tbc1d30, Rassf3, Xpot, Kics2, Mon2, Ctdsp2, Marchf9, Cdk4, Arhgef25, Pip4k2c, Mbd6, ENSMUSG00000092593, Baz2a, Stat2, Cnpy2, Zc3h10, Rpl41, Pa2g4, Erbb3, Cdk2, ENSMUSG00000087111,
Drg1, Mtfp1, Lif, Nipsnap1, Nefh, Snora9, Snhg15, Vwc2, Fignl1, Sec61g, Etaa1, ENSMUSG00000086468, ENSMUSG00000085035, Cep68, Sertad2, Aftph, Lgalsl, Gm12037, Vps54, Ugp2, Gm12043, Ehbp1, Commd1, Usp34, Sanbr,
Ccdc88a, Rtn4, ENSMUSG00000087474, Asb3, Gpr75, Ubtd2, Stk10, Fgf18, Npm1, Kcnmb1, Wwc1, C1qtnf2, Ttc1, Adra1b, Nipal4, Cyfip2, Mapk9, Adamts2, ENSMUSG00000085564, Phykpl, Ube2b, Gm12204, Tcf7, Aff4, Rad50,
Mir7671, Irf1, Gm12224, Cdc42se2, Ccdc69, Larp1, Zfp692, Zfp672, Or2t45, 2810021J22Rik, Guk1, Mprip, Pld6, Mir6921, Mfap4, Mapk7, Ulk2, Akap10, Adora2b, Zswim7, Ttc19, Pigl, Cenpv, Pmp22, Hs3st3b1,
Myh3, Vamp2, 9130213A22Rik, Kcnab3, Rnf227, Cyb5d1, Naa38, Kdm6bos, Atp1b2, Sox15, Nlgn2, Tmem256, Smtnl2, Spns2, Ube2g1, Srr, Smg6, Pitpna, Rflnb, Abr, Cpd, Ssh2, Git1, Nufip2, Phf12

Transcription factor: Ascl1 (achaete-scute family bHLH transcription factor 1)
